Organism: Homo sapiens
Source: PathWhiz, Enrichment Map gene sets

Genes (7):
GNG2, AGTR1, AGT, REN, ACE, GNAQ, GNB1

Pathway: Telmisartan Action Pathway
Identifier: PW000284
